# pediatric ependymoma

Organism: Homo sapiens
Source: Harmonizome dataset DISEASES Text-mining Gene-Disease Association Evidence Scores
Set type: disease
Association: gene-disease associations from automated text-mining of biomedical literature
Measurement: association by text-mining

Genes (25):
BCAT1, CBX7, SOX11, HEY2, SOX4, EPHB2, MCRIP2, TNC, FBXW7, NF2, ATRX, WNT5A, SOX9, ERBB4, NOTCH1, PTER, ERBB3, AKT1, MAPK3, PIK3CA, TERT, IGF1R, MEN1, PROM1, ABCB1
